Organism: Homo sapiens
Source: Harmonizome dataset Tabula Sapiens Gene-Cell Associations
Set type: cell type
Association: gene-cell type associations by differential expression of gene across cell types
Measurement: gene expression by RNA-seq

Genes (100):
L1TD1, RGMB, FOXD2, LGR5, SLC12A2, TSPAN8, ASCL2, LEFTY1, MYB, CDCA7, SATB2, TRABD2A, SAMD13, PTGDR, EDN1, NRARP, RNF43, SLC28A2, BCL2L15, IFT172, TMEM171, AIFM3, NOX1, ACVR1C, AXIN2,
VIL1, CERS6, MOBP, LGALS4, GOLM1, QTRT1, GCNT1, CASP6, OXGR1, CDX2, ACSL5, EPCAM, HPDL, CLDN3, ANKDD1B, WNK4, EPHB2, CDHR1, SLC9A2, PRELID2, BCL2L14, ITM2C, ADH1C, UGT2B17, TMEM238,
FIBCD1, MAP2K6, ATP8B1, SPAG1, GPR160, PIGZ, NEU4, PRDX5, ATP10B, FZD5, PRR15, BDH1, SYT13, NEO1, FERMT1, ZNF775, CCDC175, GUCY2C, SMAGP, XK, HMGCS2, TOX3, URAD, ABHD17C, GMNN,
NR3C2, CDK6, WNK2, CAPN12, MLXIP, MTMR11, HES6, ABO, CLDN23, AKAP1, AGR3, LGALS9C, AVPI1, FRAT2, ACADS, MARCKSL1, GPA33, PIGR, CDX1, ENTPD5, UGT8, TRPM4, ARSD, CES3, GPR35

Gene list: Large_Intestine-intestinal crypt stem cell
intestinal crypt stem cell from large intestine associated with CL_0002250 (Tabula Sapiens)
